# Erythema Multiforme

Organism: Homo sapiens
Source: DisGeNET, all sources
Class: Disease or Syndrome

Score 0.3 or more (1):
MASP2

Score 0.1 to 0.3 (1):
TBPL1

Score below 0.1, mostly text-mined (36):
HLA-DQB1, VEGFA, CYP2C19, HSPG2, SERPINA5, PANDAR, ACADS, ADRB2, CDKN3, CCR4, DSP, EPO, FOLR1, FOLR2, GNAO1, HLA-DQB2, IFNG, IL6, IL17A, ABCB1, SELPLG, TG, TGFB1, TNF, TP53,
NR1H4, BTG3, ARC, PLA2G15, FLVCR1, BFAR, ACSS2, TSPYL2, ACCS, DPPA3, ERVW-4

UMLS: C0014742
